GO term: ATP-dependent peptidase activity
Species: Dictyostelium discoideum
Database: Gene Ontology annotations
Description: Catalysis of the hydrolysis of peptide bonds, driven by ATP hydrolysis.
Identifier: GO:0004176
Parent terms: is a peptidase activity; is a ATP-dependent activity
Aspect: molecular function
Evidence codes: IBA biological aspect of ancestor; IEA electronic annotation

Genes annotated directly (2):
- DDB_G0284249 (peptidase M41, FtsH domain-containing protein): enables, IEA
- rcaA (peptidase M41, FtsH domain-containing protein): enables, IEA

Genes annotated directly: enables, IEA; IBA (4):
- DDB_G0277307 (peptidase S16, Lon protease family protein)
- DDB_G0267492 (hypothetical protein)
- DDB_G0293388 (ATP-dependent metalloprotease)
- DDB_G0278063 (peptidase S16, Lon protease family protein)
